# growth hormone secreting pituitary adenoma 2

Organism: Danio rerio
Source: Alliance of Genome Resources disease annotations
Evidence codes: IEA electronic annotation

A growth hormone secreting pituitary adenoma characterized by adult-onset sporadic acromegaly and somatic somatotropinoma that has material basis in mutation in the GPR101 gene on chromosome Xq26.3.

Associated genes (1):
- gpr101 (G protein-coupled receptor 101): implicated via orthology, IEA based on GPR101 (Hsa)

Identifier: DOID:0112007
Synonyms: ACROMEGALY DUE TO PITUITARY ADENOMA 2; GH-secreting pituitary adenoma 2; GPR101-RELATED CONDITION; PAGH2; PITA2; X-linked acromegaly
Parent terms: is a growth hormone secreting pituitary adenoma
